Organism: Homo sapiens
Source: Orphanet rare diseases and associated genes

Associated genes (1):
- KAT6B (lysine acetyltransferase 6B): disease-causing germline mutation(s), PMID:22715153 PMID:23236640

Disease: Blepharophimosis-intellectual disability syndrome, SBBYS type
A rare, genetic, multiple congenital anomalies syndrome characterized by the association of a typical facial phenotype with microcephaly associated with congenital hypothyroidism, skeletal involvement (polydactyly, long thumb(s) and long first toe(s), and patellar hypoplasia/agenesis), and some degree of global developmental delay, hypotonia and intellectual disability. Facial features include an immobile mask-like face, severe blepharophimosis and ptosis, tear duct abnormalities, a broad nasal bridge, bulbous nasal tip, small mouth, thin upper lip, hypoplastic teeth and small, low set ears. Renal and genital anomalies, usually cryptorchidism, are often present in affected males. Congenital heart defects and growth delay are variably present.
Identifier: ORPHA:3047
Parent terms: is a Blepharophimosis-intellectual disability syndrome; is a KAT6B-related multiple congenital anomalies syndrome; is a Syndromic hypothyroidism
